Organism: Candida dubliniensis CD36
Source: Gene Ontology annotations
Aspect: biological process
Evidence codes: IEA electronic annotation

Genes annotated directly (3):
- NTH1 (alpha,alpha-trehalase NTH1): acts upstream of or within, IEA
- TPS1 (alpha,alpha-trehalose-phosphate synthase (UDP-forming) TPS1): acts upstream of or within, IEA
- TPS2 (trehalose-phosphatase): acts upstream of or within, IEA

GO term: trehalose metabolic process
The chemical reactions and pathways involving trehalose, a disaccharide that consists of two molecules of glucose and is isomeric with sucrose.
Identifier: GO:0005991
Synonyms: mycose metabolic process; mycose metabolism; mykose metabolic process; mykose metabolism; trehalose metabolism
Parent terms: is a disaccharide metabolic process
